# mmu-miR-339-3p

Organism: Mus musculus
Source: Enrichr library TargetScan microRNA 2017
Set type: predicted targets of a microRNA
Resource: http://www.targetscan.org/

Genes (471):
Aak1 Acap2 Acbd4 Acbd5 Adam9 Adcy1 Adgrb1 Adgrl3 Afap1 Afap1l2 Agpat3 Agps Ajap1 Akt1s1 Aldh3a2 Alpk3 Amfr Angpt2 Ankrd10 Ankrd6 Anp32a Ap1ar Ap4e1 Ap5z1 Arb2a
Arhgap26 Arhgap39 Arhgef37 Arx Atg4c Atp13a3 Atp7b Atp9a Atxn7l3 B4galnt4 Bach2 Bag4 Baiap2 Barx1 Bbs9 Bcl7b Begain Bmp7 Bptf Brwd3 C10ORF105 C10ORF55 C16ORF86 C1qtnf6 C5ORF24
C6ORF222 C9 C9ORF47 Cables2 Camk2n2 Cant1 Capn11 Caskin1 Cbln1 Cbx5 Ccdc13 Ccdc24 Ccdc6 Cd72 Cdc37 Cdh23 Cdk17 Cdkn2b Cds1 Celsr2 Chchd5 Chit1 Chmp6 Chst3 Ciapin1
Ckm Clasp1 Clip2 Clybl Cmc1 Col4a1 Crb2 Creb5 Csrp2 Ctsk Cxcl12 Cybb Dad1 Dag1 Ddx17 Ddx19b Ddx42 Dennd2a Dgke Dlg3 Dmrta2 Dnah2 Dnajc27 Dpf1 Dpf3
Dpy19l3 Dram1 Dsc2 Dtnbp1 Ebp Ece1 Eef1a2 Eeig1 Eeig2 Eif3l Eif4e3 Eif4g3 Elac2 Elmod3 Elovl1 Emx1 Eng Epg5 Epn3 Ergic1 Esrp1 Etv3 Eva1a Fam107b Fam222a
Fam53c Fam89a Fastkd2 Fbf1 Fbxl7 Ferry3 Fkbp5 Foxj3 Foxn4 FPGT-TNNI3K Frat2 Fxr1 Fzd4 Fzd5 Gabarap Gabbr2 Gadd45g Gan Gclm Glis3 Glud1 Gmpr Gnat1 Gns Gpbp1
Gpd1 Gpr107 Gprin1 Grb10 Grhl1 H2bc21 Hdac9 Hdhd5 Hes5 Hgs Hkdc1 Hoxa11 Hoxc9 Hoxd1 Hpn Igdcc3 Igf2 Igsf9b Inafm1 Inpp4b Insig1 Invs Ip6k2 Irak3 Irx4
Itga3 Itgb3bp Itsn1 Josd1 Jrk Kank2 Kbtbd11 Kcnq4 Kctd10 Kctd13 Khsrp KIAA0930 Kif1a Klf12 Klf13 Klhl29 Klhl36 Kmt5b Kpna1 Krt76 Krt82 Kyat1 Lamc2 Lasp1 Lca5
Ldlrad2 Ldlrad4 Lefty1 Lep Leprot Letm2 Lgals8 Lgi2 Lhfpl2 Lhx1 Lpp Lrrc15 Lrrc20 Maml3 Map3k9 Map7 Mapk10 Mapk9 Mbd6 Mbnl3 Med15 Mgat4a Mocs1 Mrfap1 Mrpl22
Mrps25 Msi1 Msrb1 Mxd1 Mxi1 Mycbp2 Myo19 Myo1e Myocd Myod1 Nacc2 Nbeal2 Ncf4 Ncoa3 Ndrg4 Necab1 Neurl1b Neurod2 Nfatc1 Nfatc4 Nfix Nfkb1 Nherf1 Niban2 Nin
Nkd1 Nkx2-9 Nlrc3 Nol3 Npy1r Nr4a3 Nrarp Nrep Nrsn2 Nsf Nsl1 Ntn1 Ntng2 Nubp1 Numbl Nynrin Ocrl Osbpl11 Osgin2 Osr1 Oxtr Pacs2 Pafah2 Pagr1a Pag1
Parp8 Pbx3 Pcgf5 Pcyox1 Pde4d Pdk3 Pdss2 Pex5l Pfkm Pgd Phip Pi4k2a Pip4k2a Pip4k2c Pitx1 Pkhd1l1 Plcb2 Pld2 Plekha7 Plekhf2 Plekhm1 Pml Pnkd Polr3d Pou2f2
Pou3f4 Ppil2 Ppp1r18 Ppp1r9a Ppp2r1b Ppp2r2c Ppp2r5d Prdm13 Prdm2 Prickle1 Prkaa2 Prmt8 Prss50 Psen1 Pskh1 Psmd14 Ptgfrn Ptpdc1 Ptpn1 Pwwp2a R3hcc1l Rab14 Rab21 Rab22a Rab31
Rab35 Rab7 Rad50 Ramp2 Rapgef5 Rarg Rasgrp3 Rassf8 Rbak Rbm22 Rcan2 Rims3 Rnf181 Rnf7 S1pr3 Sack1g Samd5 Samd8 Scd1 Scube3 Sdc3 Sdc4 Sdk1 Sdk2 Sec61a1
Selenom Sema6c Sephs1 Sesn1 Sfmbt2 Sgcb Sh3pxd2b Sh3rf2 Sh3tc2 Shc3 Shisa9 Shisal1 Shq1 Shroom4 Slc12a5 Slc13a2 Slc22a3 Gda Slc30a7 Slc35b4 Slc35d1 Slc36a1 Slc8a2 Slc9a1 Slc9a9
Smad4 Smarca4 Smtnl2 Snrk Soat1 Sod3 Specc1 Spef1 Sptbn1 Sqstm1 Src Add1 Srprb Srxn1 Sspo St6gal1 St8sia6 Stab2 Stard4 Stat5a Stimate Stk10 Stx2 Stx6 Stxbp5
Suds3 Synpo2 Tacc1 Taf5l Tanc2 Tardbp Tbc1d13 Tbc1d2 Tbc1d24 Tbcel Tbkbp1 Tent4b Tent5c Thoc2 Tifab Tigar Timp3 Tm6sf1 Tm9sf3 Tmbim6 Tmem132c TMEM189-UBE2V1 Tmem268 Tmem9 Tnfsf13b
Tnni3k Tnrc18 Tns2 Tomm22 Tpm1 Traf3 Trappc3 Trpm8 Twsg1 Ube2v1 Ube3b Ubqln4 Ubqlnl Uhmk1 Unc5c Unc93a Urgcp Vipr1 Vmac Vtcn1 Vwa3b Vwc2l Wdr82 Wnk3 Xrn1
Yif1b Ypel2 Zbed4 Zbtb34 Zbtb39 Zbtb5 Zbtb7b Zcchc14 Zcchc17 Zfp28 Zfp385a Zfp516 Zfp618 Zfp710 Zmiz2 ZNF236 ZNF275 ZNF398 ZNF567 ZNF783 Znhit6
